Set: DG(20:4(5Z,8Z,11Z,14Z)/20:3(5Z,8Z,11Z)/0:0)
Species: Homo sapiens
Database: Harmonizome dataset HMDB Metabolites of Enzymes
Link: http://www.hmdb.ca/metabolites/HMDB07516
Set type: metabolite
Association: protein-metabolite associations by manual literature curation
Measurement: association by literature curation

Genes (120):
AGK AKAP13 ARAF ARHGAP29 ARHGAP45 ARHGEF2 ARHGEF28 AWAT1 AWAT2 BRAF CDC42BPA CDC42BPB CDC42BPG CDIPT CDS1 CDS2 CEL CHN1 CHN2 CHPT1 CIT DAGLA DAGLB DEF8 DGAT1
DGAT2 DGAT2L6 DGKA DGKB DGKD DGKE DGKG DGKH DGKI DGKK DGKQ DGKZ GAL3ST1 GMIP KSR1 KSR2 LIPC LIPE LIPF LIPG LPL MOGAT1 MOGAT2 MOGAT3 MYO9A
MYO9B PCYT1A PDZD8 PGS1 PITPNM1 PLCB1 PLCB2 PLCB3 PLCB4 PLCD1 PLCD3 PLCD4 PLCE1 PLCG1 PLCG2 PLCH1 PLCH2 PLCZ1 PLEKHM1 PLEKHM1P1 PLEKHM3 PLPP1 PLPP2 PLPP3 PNLIP
PNLIPRP1 PNLIPRP2 PNLIPRP3 PNPLA2 PNPLA3 PNPLA4 PRKCA PRKCB PRKCD PRKCE PRKCG PRKCH PRKCI PRKCQ PRKCZ PRKD1 PRKD2 PRKD3 RACGAP1 RAF1 RAPGEF2 RASGRP1 RASGRP2 RASGRP3 RASGRP4
RASSF1 RASSF5 ROCK1 ROCK2 SGMS1 SGMS2 SNTG1 STAC STAC2 STAC3 TNS2 TRPC3 TRPC6 TRPC7 UNC13A UNC13B UNC13C VAV1 VAV2 VAV3
